# PMC5360883 F1

Organism: Homo sapiens
Source: Enrichr library PFOCR Pathways 2023
Set type: genes read from a pathway figure of a published paper
Resource: https://pfocr.wikipathways.org/

Genes (13):
GAPDH GAPDH-PS15 GSK3B MYD88 NLRP3 RPS3 TAB2 TAB3 TLR4 TRADD TRAF2 TRAF6 TYR

Study: PMC5360883
